Organism: Homo sapiens
Source: DisGeNET, all sources
Class: Sign or Symptom

Score below 0.1, mostly text-mined (25):
HGF, VEGFA, FLVCR1, ACP5, CD6, CRP, CTSL, FLNB, IL6, CXCL8, POMC, POR, RBBP6, SOD1, TCF21, PRKRA, USO1, NR1I2, MSC, NXF1, JTB, SEC14L2, ZNF415, NLN, CORO7

Disease: Rest pain
UMLS: C0234253
